GO term: mating
Species: Dictyostelium discoideum
Database: Gene Ontology annotations
Description: The pairwise union of individuals for the purpose of sexual reproduction, ultimately resulting in the formation of zygotes.
Identifier: GO:0007618
Parent terms: is a multi-organism reproductive process; part of sexual reproduction
Aspect: biological process
Evidence codes: IEA electronic annotation; IEP expression pattern

Genes annotated directly (23):
- DDB_G0293116 (hypothetical protein): acts upstream of or within, IEP PMID:15817229
- gmsA (hypothetical protein): involved in, IEP PMID:15817229
- racL (Rho GTPase): acts upstream of or within, IEP PMID:16573737 | involved in, IEA
- racG (Rho GTPase): acts upstream of or within, IEP PMID:16573737 | involved in, IEA
- lipA (hypothetical protein): acts upstream of or within, IEP PMID:15817229
- enoA (2-phospho-D-glycerate hydrolase): acts upstream of or within, IEP PMID:15817229
- DDB_G0290063 (EGF-like domain-containing protein): acts upstream of or within, IEP PMID:15817229
- DidioMp05: acts upstream of or within, IEP PMID:15817229
- DDB_G0271700 (thioredoxin-like protein): acts upstream of or within, IEP PMID:15817229
- DDB_G0290225 (patatin family protein): acts upstream of or within, IEP PMID:15817229
- psiM (PA14 domain-containing protein): acts upstream of or within, IEP PMID:15817229
- DDB_G0281735 (hypothetical protein): acts upstream of or within, IEP PMID:15817229
- DDB_G0273449 (hypothetical protein): acts upstream of or within, IEP PMID:15817229
- DDB_G0273577 (hypothetical protein): acts upstream of or within, IEP PMID:15817229
- pks16 (beta-ketoacyl synthase family protein): acts upstream of or within, IEP PMID:15817229
- DDB_G0270060 (carbohydrate-binding domain-containing protein): acts upstream of or within, IEP PMID:15817229
- DDB_G0279163 (hypothetical protein): acts upstream of or within, IEP PMID:15817229
- racJ (Rho GTPase): acts upstream of or within, IEP PMID:16573737
- rasZ (Ras GTPase): acts upstream of or within, IEP PMID:15817229
- DDB_G0279609 (AFK family protein kinase): acts upstream of or within, IEP PMID:15817229
- DDB_G0270368 (hypothetical protein): acts upstream of or within, IEP PMID:15817229
- DDB_G0270366 (hypothetical protein): acts upstream of or within, IEP PMID:15817229
- racD (Rho GTPase): involved in, IEA
